L-tyrosine catabolic process
Aspergillus nidulans FGSC A4, Gene Ontology annotations

The chemical reactions and pathways resulting in the breakdown of L-tyrosine.

Identifier: GO:0006572
Synonyms: tyrosine breakdown; tyrosine catabolism; tyrosine degradation
Parent terms: is a amino acid catabolic process; is a aromatic amino acid catabolic process; is a proteinogenic amino acid catabolic process
Aspect: biological process
Evidence codes: IBA biological aspect of ancestor

Genes annotated directly: involved in, IBA (4):
ANIA_01809, ANIA_01899, ANIA_08108, fahA
